Gene set: Corneal Deposits (MP:0005544)
Species: Mus musculus
Database: Enrichr library KOMP2 Mouse Phenotypes 2022
Set type: genes associated with a phenotype
Resource: https://www.mousephenotype.org/

Genes (11):
- Tfap2b (transcription factor AP-2 beta)
- Spp1 (secreted phosphoprotein 1)
- Svep1 (sushi, von Willebrand factor type A, EGF and pentraxin domain containing 1)
- Diaph3 (diaphanous related formin 3)
- Zmat5 (zinc finger, matrin type 5)
- Best2 (bestrophin 2)
- Anpep (alanyl aminopeptidase, membrane)
- Cog7 (component of oligomeric golgi complex 7)
- Pus1 (pseudouridine synthase 1)
- Plod2 (procollagen lysine, 2-oxoglutarate 5-dioxygenase 2)
- Slc5a5 (solute carrier family 5 (sodium iodide symporter), member 5)
